Set: KI polyomavirus Small T antigen
Species: Homo sapiens
Database: Enrichr library Virus-Host PPI P-HIPSTer 2020
Set type: human proteins that interact, or are predicted to interact, with a virus or viral protein
Resource: http://phipster.org/

Genes (17):
- APP (amyloid beta precursor protein)
- ATM (ATM serine/threonine kinase)
- BAG3 (BAG cochaperone 3)
- COPB1 (coat protein complex I subunit beta 1)
- EP300 (EP300 lysine acetyltransferase)
- ESR1 (estrogen receptor 1)
- HSPA4 (heat shock protein family A (Hsp70) member 4)
- PPP2R1B (protein phosphatase 2 scaffold subunit Abeta)
- RBL1 (RB transcriptional corepressor like 1)
- STAT1 (signal transducer and activator of transcription 1)
- SUMO2 (small ubiquitin like modifier 2)
- TRIM28 (tripartite motif containing 28)
- UBC (ubiquitin C)
- UBD (ubiquitin like modifier D)
- YWHAB (tyrosine 3-monooxygenase/tryptophan 5-monooxygenase activation protein beta)
- YWHAE (tyrosine 3-monooxygenase/tryptophan 5-monooxygenase activation protein epsilon)
- YWHAQ (tyrosine 3-monooxygenase/tryptophan 5-monooxygenase activation protein theta)
